# OV90

Organism: Homo sapiens
Source: Harmonizome dataset CCLE Cell Line Gene CNV Profiles
Set type: cell line
Association: gene-cell line associations by copy number variation of gene across cell lines
Measurement: copy number variation by microarray

High copy number (353):
KLHL12, HIC2, P2RX6, SERPIND1, PI4KAP2, LRRC74B, THAP7, POM121L4P, CDH2, AIFM3, SLC7A4, CRKL, LZTR1, SCARF2, THAP7-AS1, BCRP2, SNAP29, LRRC74BNL, KLHL22, ZNF74, UBE2L3, P2RX6P, PI4KA, TMEM191A, TMEM191C,
MED15, AQP4, AQP4-AS1, PCAT18, ZNF285, CTAGE1, GATA6, MIR320C2, LOC729950, SS18, PSMA8, KCTD1, ZNF521, HRH4, TAF4B, C10orf67, OTUD1, CHST9, USH2A, CABYR, YME1L1, MASTL, LRRC37A6P, ACBD5, IMPACT,
MIR603, PRTFDC1, ENKUR, THNSL1, METTL15, CABLES1, ANKRD26, RAB18, PTCHD3, ARHGAP21, MIR4741, RBBP8, APBB1IP, FAM238B, PDSS1, GAD2, FAM238A, MYO3A, GPR158-AS1, ANKRD29, NPC1, RIOK3, RMC1, SLC35D4, TTC39C,
LAMA3, KIF18A, BDNF, MIR610, BDNF-AS, LGR4, CCDC34, LIN7C, OSBPL1A, ABI1, BBOX1, FIBIN, MKX, LINC00837, WAC-AS1, BAMBI, WAC, CCL3L1, CCL3L3, CCL4L1, CCL4L2, KIR2DL4, MPP7, ODAD2, MUC15,
SLC5A12, SPANXA2-OT1, ANO3, GPR158, TPRX1, CRX, SULT2A1, SYNGR4, KDELR1, EHD2, SELENOW, NTN5, CA11, DBP, RPL18, SPHK2, SPACA4, SACK1E, BCAT2, FUT2BP, MIR3191, MIR3190, CYTH2, LMTK3, LIN7B,
C19orf73, EMP3, CABP5, PLA2G4C, ODAD1, TMEM143, ZNF114, SESTD1, CARD8-AS1, LIG1, FSHB, NUCB1, MEIS3, DHX34, CGB7, CGB1, SNAR-G2, NTF4, CGB2, SNAR-G1, CGB8, CGB5, SNAR-C4, SNAR-C3, FTL,
BAX, SNAR-A12, SNAR-A2, SNAR-A13, SNAR-C2, SNAR-C1, SNAR-A1, SNAR-C5, SPATA2L, DHDH, EIF3M, RNU6-64P, WT1-AS, KCNJ14, BICRA, C5AR2, C5AR1, GRWD1, GRIN2D, BBC3, INAFM1, CCDC9, RASIP1, MAMSTR, HSD17B14,
IZUMO1, FUT1, FGF21, FUT2, HRC, PPFIA3, TRPM4, ELSPBP1, CARD8, MIR5007, ARL14EP, SNRNP70, SPATA33, CHMP1A, CDK10, RUVBL2, LHB, CGB3, KCNA7, GYS1, BSPH1, WT1, LNPK, EVX2, PLEKHA4,
PPP1R15A, ARHGAP35, TMEM160, HOXD13, RCN1, IMMP1L, DPEP1, CCDC73, PRRG4, DNAJC24, MIR4324, KPTN, ZNF541, SNORD68, SPG7, KCNA4, CPNE7, GSTT1, LOC391322, VPS9D1-AS1, VPS9D1, RPL13, PAX6, SPIRE2, URAHP,
GAS8-AS1, PRDM7, DBNDD1, TULP2, ZC3H4, NPAS1, SAE1, HOXD11, HOXD12, HOXD10, HOXD9, DCDC1, GSTTP2, SLC8A2, MPPED2, ANKRD11, CD37, DKKL1, TEAD2, NAPA-AS1, NAPA, PAX6-AS1, ZNF276, HOXD3, HAGLR,
MIR10B, HOXD4, HOXD1, HOXD8, HOXD-AS2, AFG3L1P, NAPSA, KCNC3, AP2S1, MYBPC2, SPIB, NR1H2, POLD1, JOSD2, LRRC4B, ASPDH, SYT3, EMC10, GARIN5A, C19orf81, SNAR-F, FANCA, SIGLEC16, SNAR-E, ELP4,
QSER1, ZNF473, CALM3, PNMA8B, PPP5D1P, SNAR-B1, SNAR-B2, SNAR-D, SLC6A16, TCF25, GPR32, RNU6-71P, CENPBD1P, MC1R, DRC4, SNORD88C, C19orf48P, SNORD88A, ACP4, SNORD88B, KLK5, KLK7, KLK6, TMEM277P, KLK4,
KLK1, MYH14, NAPSB, IZUMO2, GIPR, MIR642A, MIR642B, QPCTL, SNRPD2, CLEC11A, SHANK1, SIGLEC11, FKRP, STRN4, DACT3, PTGIR, DACT3-AS1, GNG8, EML2-AS1, MIR330, EML2, SLC1A5, DEPDC7, PNMA8A, CCDC8,
FLT3LG, SLC17A7, GFY, ALDH16A1, PTH2, PIH1D1, KASH5, TUBB3, KLK9, KLK10, KLK12, KLK8, KLK11, CTU1, NOP53, SNORD23, KLK3, KLKP1, KLK2, DMWD, FBXO46, SIX5, LOC388553, DMPK, MIR4749,
PNKP, PRKD2, MIR320E

Low copy number (778):
AMPD1, ARVCF, HS3ST4, LOC100506207, MIR548AE2, UCK2, CADM2, LINC01550, LINC02914, ZDHHC11, LRFN2, COMMD10, ICE2, FGGY, DEUP1, RAG1, RAG2, TRAF6, LOC100129345, FAM157A, MIR3654, SHLD2P1, POU6F2-AS1, CFAP144P1, PIK3R2,
IFI30, TUSC7, MIR3188, JUND, MIR3189, LRRC25, GDF15, PGPEP1, LSM4, F2RL3, SIN3B, JAK3, SNORA68, RPL18A, MAP1S, UNC13A, KCNN1, ARRDC2, IL12RB1, TEKTL1, CASP14, MIR1470, WIZ, PGLYRP2, RASAL3,
SLC1A6, OR7A10, OR7C1, OR7A5, ZNF333, OR7A17, OR7C2, BST2, MVB12A, NXNL1, NR2F6, OCEL1, USE1, MRPL34, GTPBP3, DDA1, ANO8, USHBP1, BABAM1, ABHD8, ANKLE1, PLVAP, SLC27A1, PGLS, RALA,
LOC646999, YAE1, VPS41, MPV17L2, MRPL32, PSMA2, C7orf25, LOC100506895, MIR3943, BLVRA, MRPS24, DDX56, TMED4, POLR2J4, POLD2, AEBP1, MIR4649, UBE2D4, PGAM2, DBNL, YKT6, GCK, MYL7, POLM, OGDH,
CYP4F3, LINC00957, CYP4F22, URGCP, URGCP-MRPS24, SPDYE1, RASA4CP, INHBA, OR10H5, CYP4F24P, OR10H3, IQCN, LOC729966, SSBP4, ISYNA1, HAUS8, OR10H4, LINC00661, LINC00905, LINC00265, H2AZ2, MIR4657, PPIA, INSL3, B3GNT3,
CDC14C, FCHO1, CAMK2B, NUDCD3, NIBAN3, NOTCH3, OR10H1, UCA1, LINC01446, CHERP, C19orf44, CCDC124, MAST3, SLC5A5, OR1I1, MIR639, DNAJB1, HACL2, SYDE1, DDX49, HOMER3, COPE, TMEM221, DNASE2, JUNB,
RTBDN, RNASEH2A, PRDX2, MAST1, SNORD41, TRIR, GET3, BEST2, HOOK2, GCDH, SYCE2, KLF1, MPLKIP, FAM32A, CIB3, RAB8A, HSH2D, RAB3A, NPC1L1, CYP4F8, STARD3NL, EPDR1, SFRP4, GPR141, COMP,
AOAH-IT1, MIR1200, EEPD1, MAGI2-AS2, SMIM7, TMEM59L, UBA52, REX1BD, FKBP8, KXD1, CRLF1, ELL, C7orf57, UPP1, SUN3, HUS1, NACAD, ZMIZ2, MYO1G, PURB, SNORA9, SNHG15, LOC401324, ADCY1, RNY5,
SEPTIN7P2, IGFBP3, IGFBP1, SNORA5B, RAMP3, SNORA5A, SNORA5C, PKD1L1-AS1, IFTAP, LSM5, LOC100130673, PALM3, DCAF15, PODNL1, IL27RA, RLN3, CC2D1A, BRME1, COLGALT1, EPHX3, BRD4, CALR3, STX10, IER2, LYL1,
TRMT1, NACC1, POM121L12, NDUFB7, CLEC17A, SPDYE7P, RP9P, SBDSP1, TMEM60, PHTF2, FASTKD4, FBXW9, TPM4, WDR83OS, WDR83, MAN2B1, DHPS, SUGP2, INHBA-AS1, GIPC1, TNPO2, PTGER1, NR2C2AP, RFXANK, RAD23A,
GADD45GIP1, DAND5, COA1, FARSA, CALR, HAPLN4, NCAN, TM6SF2, ADGRE5, DDX39A, KLF2, LINC02902, LINC00525, EPS15L1, LINC00997, MIR550A2, MIR550B2, ZNRF2P1, HERPUD2, NME8, MATCAP2, KLHL26, AOAH, TMEM161A, CRTC1,
RP9, NWD1, PDE4C, MEF2B, CPAMD8, CCM2, TBX20, CERS1, GDF1, RFX1, ADGRL1, ASF1B, LOC100507373, PRKACA, SAMD1, LOC113230, MIR27A, MIR23A, MIR181C, MIR24-2, MIR23AHG, MIR181D, NANOS3, YJU2B, MRI1,
C19orf53, ZSWIM4, RPL13AP17, CACNA1A, BORCS8, BORCS8-MEF2B, KBTBD2, CCT6A3P, NT5C3A, YWHAEP1, ADGRE3, ADGRE2, DPY19L1, MAGI2-AS3, TRIL, ZNF564, ZNF791, HOXA-AS3, HOXA9, HOXA2, HOXA3, HOXA4, HOXA5, HOTAIRM1, HOXA6,
HOXA7, HOXA10-AS, HOXA10-HOXA9, MIR196B, HOXA1, SKAP2, HOXA10, KIAA0087, PKN1, LINC02860, DPY19L1P1, AP1M1, PRR15, ZNRF2, DKFZP586I1420, MIR550A1, MIR550B1, GARS1, GGCT, LOC401320, CRHR2, ANLN, ARMC6, TMEM38A, MYO9B,
MLXIPL, BCL7B, TBL2, LOC100287704, AVL9, ZNF442, STAG3L3, ZNF799, LOC541473, DDC-AS1, NSUN5P2, FGL2, NFIX, FKBP6, FZD9, INMT, AQP1, TRIM50, NSUN5, RPS2P32, MALSU1, MIR3914-2, MIR3914-1, ZNF117, ZNF273,
ERV3-1, ZNF680, LOC641746, ZNF107, NCF1B, GTF2IRD2P1, TECR, FKBP9, AKAP8, OR10H2, LOC100506497, ZNF709, ZNF733P, TSSK6, YJEFN3, CILP2, NDUFA13, SUGP1, MIR550A3, FKBP14, MTURN, TRIM73, STAG3L1, TRIM74, CASTOR2,
PMS2P9, SLC25A42, NEUROD6, UPF1, SNORD93, TOMM7, IL6, ITPRID1, GPNMB, NUP42, VPS37D, METTL27, CLDN4, BICDL3P, CLDN3, ABHD11, TMEM270, GHRHR, GTF2IRD1, LIMK1, EIF4H, LAT2, MIR590, PPP1R17, ZNF433,
ZNF763, TNS3, ZNF491, ZNF440, NCF1C, NOD1, INMT-MINDY4, MINDY4, CLK2P1, CCDC126, SDC2, ZNF735, ZNF736, ZNF138, FAM221A, LOC100506178, CCDC146, LINC01005, AKAP8L, STAG3L2, PMS2P5, VWC2, LOC441204, MAU2, ZNRF2P2,
DPY19L2P3, PLEKHA8, WIPF3, HYCC1, STX1A, DNAJC30, MIR4284, ELN, BUD23, FIGNL1, PKD1L1, NSUN5P1, ZNF833P, ZNF823, ZNF563, DPY19L2P1, ZNF439, ZNF441, GSAP, GTF2IRD2B, RCC1L, BAZ1B, TRA2A, STK31, PALS2,
CPQ, SPDYE5, PMS2P3, POM121C, ZNF682, ZNF727, JAZF1-AS1, CDK13, EVX1, HOTTIP, HOXA13, HOXA11, HOXA11-AS, LPAR2, GMIP, PBX4, POM121, SCRN1, RFC2, ADCYAP1R1, UPK3B, DTX2P1-UPK3BP1-PMS2P11, BMPER, ZNF627, ZNF20,
ZNF878, ZNF69, IGF2BP3, APTR, SEPTIN7, NPY, SSC4D, YWHAG, TAX1BP1, CPVL, LINC00663, ATP13A1, ZNF101, GTF2IRD2, NCF1, MIR4322, EIF3G, S1PR2, DNMT1, SNORD105B, SNORD105, P2RY11, SHFL, NAIP, GTF2I,
CLIP2, KLHL7, CYP4F11, SPMIP7, ZPBP, ACP5, JAK2, ZNF625, ZNF44, ZNF788P, FANCF, ZNF136, ZNF625-ZNF20, PRR5L, RPL23P8, ZNF700, KLHL7-DT, SP4, CCDC179, GAS2, PTPN12, RSBN1L, CCL26, ZNF653, ODAD3,
ELAVL3, CNN1, ECSIT, ELOF1, PRKCSH, RGL3, EPOR, SWSAP1, HIP1, ZNF253, MDH2, HSPB1, TMEM196, POLR1F, MIR3146, ZP3, ZNF443, SLC35E1, RDH8, FERD3L, TWIST1, GUSBP9, RHBDD2, MIR4651, SNORA14A,
TMEM120A, POR, STYXL1, TYW1B, SP8, ZNF844, C1GALT1, RAB3D, PLPPR2, TMEM205, SVIP, HIBADH, ANGPTL8, YIPF2, TIMM29, ZNF93, ZNF90, MIR199A1, TMED1, LSAMP, ZNF506, MIR1181, DDC, PPAN-P2RY11, PPAN,
C3P1, TYK2, CDC37, ZNF92, ZFPM2, PDE4A, ANO5, SLC17A6, PRPS1L1, CCDC159, KANK2, CCL24, CDKN2D, ATG4D, MIR1238, KRI1, S1PR5, MIR638, COBL, C19orf38, CARM1, ZNF853, INTS15, ZDHHC4, RNF216-IT1,
CYP4F2, MACC1-AS1, MACC1, LOC100131257, MRPL4, ICAM1, COL5A3, ANGPTL6, ZGLP1, FDX2, RAVER1, CALCB, CALCA, COPB1, ZNF414, OR7G3, OR7G1, PRAM1, FDPSP2, FBXL12, ZNF846, ZNF812P, ZNF726, UBL5, PIN1,
NKX2-5, ZNF559-ZNF177, ZNF559, OR7E24, ZNF177, ZNF699, OR7D4, ZNF561-AS1, ZNF561, ZNF266, ZNF562, OR7D2, ZNF426, PTH, MBD3L1, MUC16, MIR3666, OR7G2, OR1M1, HECW1, COXFA4, ADAMTS10, RPS28, ITGB8, NDUFA7,
PER3P1, SPC24, TSPAN16, DOCK6, CD320, AP1M2, ZNF558, OR2Z1, ACTL9, MIR1270, ZNF486, GRB10, ZNF493, LINC00664, TBC1D3C, LOC641367, ZNF100, MIR4748, KDELR2, RAC1, FAM220A, GRID2IP, ACTB, PMS2CL, USP42,
AIMP2, FSCN1, QTRT1, ZNF430, SLC44A2, FHIT, CERS4, GATAD2A, FBXL18, MIR589, ICAM5, ICAM4, CYP2R1, RASSF10, PDE3B, MARCHF2, RAB11B, RAB11B-AS1, MIR4999, ANGPTL4, RPA3, HNRNPM, HAVCR1P1, DTX2, ZNF121,
ZNF85, ZNF560, TMEM106B, AGR3, AGR2, AHR, ZNF714, ZNF431, ANKMY2, ZNF708, DNM2, ZNF12, RNF216, ILF3-DT, WIPI2, NPSR1, LFNG, AMZ1, MIR4648, BRAT1, SLC29A4, GALNT17, ZNF681, SOSTDC1, ZNF626,
MEOX2, LINC00958, ICAM3, RRAS2, PSMA1, KANK3, ZNF254, OLFM2, RBAKDN, STC2, BTBD10, LDHA, EIF2AK1, SAA1, SAA2-SAA4, SAA2, LOC494141, SAA4, MRGPRX3, SAAL1, SAA3P, VWDE, RNF216P1, RBAK, RBAK-RBAKDN,
MYO1F, HTATIP2, PRMT3
